Organism: Homo sapiens
Source: Enrichr library DSigDB
Set type: genes related to a drug: targets, kinase assay hits, perturbation signatures and literature links
Resource: http://tanlab.ucdenver.edu/DSigDB/DSigDBv1.0/

Genes (35):
PKM, THPO, TP53, PAK6, BAZ2B, USP2, PTGES, CSNK1G1, CBX1, SMN1, AURKB, EHMT2, ALOX5, PRKN, YES1, MAP3K5, ATAD5, AURKA, MTOR, SLK, NPC1, MAPK1, RAB9A, MPHOSPH8, EPHX2,
AURKC, KDM4A, SMN2, ARSA, NFE2L2, PAK5, MAPT, RECQL, CYP3A4, SENP7

Gene list: indirubin deriv. 7a TTD 00008589
